WapA – Intercellular Competition iModulon
Bacillus subtilis 168, iModulonDB, dataset nicolas

Regulator: SigA  and  YvrHb  and  DegU  and  WalR
Function: Activation of WapA and its operon of unknown genes for interspecies toxin delivery
Category: Lifestyles
Overlap with the known regulon: precision 18%, recall 100%
Method: independent component analysis of an RNA expression compendium
Expression variance explained: 0.55%

Member genes:
- yxiM (BSU_39120): unknown [Amino acid transport and metabolism]
- S1508 (new_4018701_4018785_c): intergenic region
- yxzI (BSU_39129): unknown
- yxzJ (BSU_39139): unknown
- yxiK (BSU_39140): unknown
- yxiJ (BSU_39150): unknown [Function unknown]
- yxiI (BSU_39160): unknown [Function unknown]
- yxzG (BSU_39170): unknown [Function unknown]
- S1509 (new_4020908_4020976_c): intergenic region
- yxiH (BSU_39180): unknown
- S1510 (new_4021307_4021428_c): intergenic region
- yxiG (BSU_39190): unknown [Function unknown]
- yxzC (BSU_39200): unknown [Function unknown]
- yxiF (BSU_39210): unknown [Function unknown]
- S1511 (new_4022729_4023053_c): intergenic region
- wapI (BSU_39220): immunity protein [Function unknown]
- wapA (BSU_39230): cell wall-associated protein precursor [Cell wall/membrane/envelope biogenesis]
